Human alphaherpesvirus 3 nuclear egress membrane protein (gene: ORF24)
Homo sapiens, Enrichr library Virus-Host PPI P-HIPSTer 2020

Set type: human proteins that interact, or are predicted to interact, with a virus or viral protein
Resource: http://phipster.org/

Genes (12):
ELAVL1, SIRT1, RBL2, STAT1, BRCA1, RB1, RBL1, VCAM1, GRB2, STAT3, SRC, CD8A
